Organism: Mus musculus
Source: Enrichr library miRTarBase 2017
Set type: experimentally supported targets of a microRNA
Resource: http://mirtarbase.mbc.nctu.edu.tw/

Genes (190):
C20ORF194, Mprip, Elk1, Mmp25, Il11, Lsm11, Fktn, Tns4, Csf3r, Polr1e, Rpl7l1, Cntn2, Ap5z1, Dkc1, Iws1, Tmed5, Trim39, Thap2, Otud7b, Il5ra, Alox12, Ttc23, Slc23a1, Xpo7, Smyd4,
Asap3, Dnajc18, Glrx2, Nhsl1, Rfxank, Gprc5c, Hs3st3b1, Zyg11b, Nacc2, Camsap1, Pdpk1, Ciao2a, Uvssa, Zfyve27, Nol10, Mau2, Stxbp4, Lap3, Synrg, Dnal1, Rmi2, Tmod1, Zfp553, Dph6, Polr1g,
Gmip, Adsl, SLX1A, ZNF878, Kif11, Slc22a15, Ube2c, Kcnj10, Hltf, Ybx1, Pdxk, Gnal, C4ORF46, Smug1, Ilf3, Spc24, Pigv, Agtrap, Veph1, Sgpp2, Lrrc3, Epg5, Trmt10a, Carns1, Fbxo22,
Cd300a, C17ORF75, Pogk, Exoc8, Gemin8, METTL2A, Lrrc14b, Ubxn2a, Birc5, Dzip1l, Cxcl11, C11ORF70, Orai3, Aida, Gng2, Gpi1, Lrrc58, Smpd4, Ccdc167, ZNF169, Casp8, Plekhh1, Cabp5, Axl, ZNF839,
Nav1, B4galnt2, Zwilch, Drc12, Tirap, Kremen2, Timm17b, Pkd2, KIAA1551, Xcr1, Fxn, Acot2, P2rx7, Inip, Cyb5r1, Dhx8, Lpl, ZNF791, Sec61b, Tmem50a, Myo5c, Med16, Ogdh, Ybey, Chic1,
Hnrnpc, Adarb1, Gabpb1, Zdhhc20, Ca9, Kif1c, Dlgap5, Azi2, Ddx11, Mrgprx2, Asxl2, Cep97, Ca5b, Nudt19, Tet1, Abitram, Hsbp1l1, Mcc, Ptpn7, Hemk2, Fitm2, Ubxn8, Gga2, Rad51d, Il6st,
Samd8, Snx30, Eci1, Dlgap1, Gad2, Tmppe, Lgr5, Bckdk, Rapgef4, Crtc3, Opa3, Hyal1, Mob4, Prpf31, C3ORF33, Psmb11, Pik3c2a, Btaf1, Cds2, Cdh1, Prdm2, Slc6a2, Cpox, Gla, Abcd4,
Tecpr2, Ca5a, Lmbrd1, Slc7a2, Usp22, Ndufaf7, Sppl2a, C2cd2l, Cd163, Slc17a8, Sfxn3, Epb42, Lypla1, Fsd1l, Nras

Gene list: mmu-miR-1896
